Set: PMC3514880 F3
Species: Homo sapiens
Database: Enrichr library PFOCR Pathways 2023
Study: PMC3514880
Set type: genes read from a pathway figure of a published paper
Resource: https://pfocr.wikipathways.org/

Genes (10):
- INS2
- CRK (CRK proto-oncogene, adaptor protein)
- CBL (Cbl proto-oncogene)
- INSR (insulin receptor)
- FOXO1 (forkhead box O1)
- MTOR (mechanistic target of rapamycin kinase)
- GRB2 (growth factor receptor bound protein 2)
- PDK1 (pyruvate dehydrogenase kinase 1)
- INS (insulin)
- PDK2 (pyruvate dehydrogenase kinase 2)
